Liver Cirrhosis, Experimental
Homo sapiens, Harmonizome dataset CTD Gene-Disease Associations

Link: http://ctdbase.org/detail.go?type=disease&acc=MESH:D008106
Set type: disease
Association: gene-disease associations by manual literature curation
Measurement: association by literature curation

Genes (3138):
SLC17A1, CNR1, SPIN2A, TIMP1, NAT8, PC, ALDH1B1, YBX1, GSTA2, TF, CYP3A5, SULT1E1, ITGB6, ABCB1, IGF1, IL1B, IL10, SERPINA3, HSD17B2, HSD17B6, OSM, SULT2A1, LCN2, CYP1A2, AQP7,
TNF, EDN1, SMAD2, IGFBP2, IGFBP1, BDH1, KRT8, KRT18, ALDH1L1, HMOX1, CDO1, CSAD, PDGFRB, MME, RGN, GHR, GH1, MT1A, MGAT5, MMP8, MMP9, MMP2, MMP1, NOS2, NOS3,
ALDH2, IFNG, MMP13, AMACR, SELENBP1, HACL1, SPARC, AFP, ALDH1A1, CYGB, GPT, CYP17A1, FGF2, LEP, VEGFA, LGALS3, PTGS2, SMAD4, BMP7, ADH4, DIO1, SLC37A4, NT5E, CELA1, TGFBR2,
CA3, TRPV1, TGFB1, GULOP, LBP, FABP7, CCL2, GSTM1, HGF, ADIPOQ, ADM, KNG1, ESS2, ALB, NFE2L2, INHBE, AGTR1, ENPP2, IFNA2, IFNA1, SERPINH1, CES3, CES2, RNASE4, POMC,
ACHE, AGT, CYP3A7, ILK, RPH3AL, SLC10A1, ID2, NR0B2, PCK1, SOCS1, CSF3, ADORA2A, GCK, COL3A1, CYP2C8, FMO1, GOT1, HPSE, PLG, HAO2, CPS1, ACTA2, COL1A1, RELA, MAPK3,
CAT, MAPK1, IL6, ICAM1, BAX, BCL2, PPARG, COL1A2, CASP3, CYP2E1, NFKBIA, BCL2L1, SOD1, TIMP2, CASP9, NFKB1, AKT1, APP, CDKN1A, FASLG, CCND1, EGF, SOD2, VCAM1, FAS,
PPARA, SMAD3, GSR, CFLAR, SERPINE1, STAT3, ABCC2, RB1, CXCL10, TP53, CCN2, MYC, STAT1, CDKN1B, FN1, PCNA, HIF1A, IL1A, GPX1, MPO, TFRC, CASP8, BIRC5, FOS, NQO1,
CYCS, IL4, BAD, FASN, IGFBP3, TLR4, CD14, JUN, FABP4, DDIT3, MAPK8, CEBPB, CCL5, EGFR, CEBPA, IRS1, TNFSF10, PDGFB, CXCL2, EGR1, SPP1, IL2, CXCL8, CDK2, CDK4,
GCLC, ATF3, ABCB11, GSK3B, CXCL1, HSPA5, XDH, TNFRSF1A, CYP1A1, SMAD7, PARP1, MAPK14, HSPB1, NPPA, CD44, MCL1, MAPK9, SREBF1, PRKCA, CCNA2, DUSP1, CD36, CTNNB1, SCD, APOB,
CTSB, NPPB, IL1R1, GSTP1, CPT1A, PLA2G2A, SIRT1, CAV1, BIRC3, CYP3A4, BID, KLF4, PTGS1, PPARD, ABCC1, MMP3, GADD45A, ODC1, HMGCR, MAP2K1, MKI67, IL12B, PLAU, LPL, CDH1,
F2, CCNB1, F3, CYBA, AQP1, KRT19, E2F1, ABCC3, RAF1, TGM2, CREB1, HRAS, PECAM1, IGF1R, UCP2, SRC, CTSD, CD68, NR3C1, HBEGF, GPX3, STAR, BAK1, IRS2, MSMO1,
CYP1B1, SOCS3, HSPA1A, TIMP3, ABCC4, IKBKB, IL5, PTK2, THBS1, MMP14, CYBB, SLC16A1, CCNE1, CHUK, MYH7, HMGCS1, INS, AHR, TLR2, POSTN, NFKB2, CDK1, NR1H4, GPAM, DNMT1,
XIAP, GSTM2, NR1I3, PPARGC1A, MGST1, RPS6KB1, SQSTM1, FOSL1, NFKBIB, CYP7A1, IL1RN, SLC2A4, SLC2A1, CSF2, IGFBP4, NOX4, CITED2, ATP2A2, NCF1, COL4A1, PLAT, H2AX, APOA1, TOP2A, NUPR1,
CRYAB, G6PD, RAD51, GSTA4, TGFBR1, APOE, MET, GPX2, NR4A1, ALOX5, VIM, F2R, MGMT, GSTM3, ATF4, CCL3, MTOR, AQP3, ITGA3, GCLM, SQLE, ANXA3, ACE, ITGAM, CYP27A1,
CRP, ABCG2, AIFM1, HNF4A, TNFRSF10B, CXCL12, RPS6, HMGB2, TGFB2, PRKCD, CP, FOXO1, CYP2B6, UGT1A1, ESR1, POR, PTEN, GDF15, NR1H3, ITPR1, RUNX2, SLC20A1, NRP1, LGALS1, MAT2A,
AGTR2, S100A8, GJA1, CLU, IL12A, SDC2, MYH6, TRIB3, RBP1, RXRA, BTG2, MAPT, SP1, INHBA, ABCA1, HMGCS2, CASP12, TXNRD1, ASNS, ABCB4, BMP2, FOXM1, MDM2, COL18A1, FSHB,
PDK4, KLF6, TJP1, HSF1, ACLY, HSP90AA1, ANGPT1, BDKRB1, FMO5, EDNRB, GSTA5, JUND, UGCG, HSPA1B, CD86, GAPDH, EIF4EBP1, HSP90B1, NDRG1, G0S2, TSC22D3, HSD11B1, ALDOA, HSPH1, OCLN,
TNFSF11, CD40, PNPLA2, DNAJB9, NR1I2, CPT1B, ABCC5, CXCR4, ACACB, CCND2, PLPP3, GAS6, TNFRSF11B, SLCO2A1, CDC20, KDR, SLC40A1, ANXA2, CENPA, LDHB, ARNT, CLDN1, INSR, CDKN1C, LDLR,
DNAJB1, DNMT3A, ITGAV, HSPA4L, ACACA, ITGB2, PRLR, BUB1, GUSB, ANGPT2, TAGLN, PDK1, CX3CL1, GSTA3, BIRC2, KEAP1, FKBP5, CYP4B1, JAK1, CTSL, SLC27A2, ATP1B1, MCM7, RRM2, IGF2,
CASP7, CCNB2, SLC2A2, TPI1, RBP4, ACOX1, SLC3A2, FGF7, GATA4, FKBP4, GBP2, SLC22A5, TNC, RARB, S100A9, TGFB3, CASP1, CREBBP, SULT1A1, VASN, CTSS, DIABLO, UBC, SELP, FOXA2,
ME1, GFAP, TGFBR3, PTGDS, ALPL, COL2A1, HDAC1, CKB, ABCC6, LIPC, DSC2, HES1, ADAM17, FGF1, ARG1, UGT1A7, GCNT2, SPSB1, SCD5, TEK, TNFRSF1B, PLA2G4A, PDGFRA, MMP7, GLUL,
CASP6, MT2A, MAP2K3, ITGB1, UBE2C, CYP8B1, APAF1, ECE1, MUC1, RARA, RHOA, DUSP5, GSS, APEX1, LYN, PLOD2, LIFR, TGFBI, MAP1LC3B, RAC1, UGT1A6, THBD, IL1R2, JAK2, TGFA,
PHLDA1, MBP, AURKB, TSC22D1, MYLK, ADIPOR2, UBD, FOXQ1, GADD45B, CCNG1, CTPS1, PHGDH, BCL2L11, MAP2K2, EGLN3, LY6E, NCF2, PMP22, TH, ETS2, GSTA1, PSAT1, CD38, MAP2K6, PRKAA1,
NPHS1, ATP8B1, HSPA8, NDRG2, SLC1A5, DCN, BMP4, TPM1, CCND3, RGS16, TGIF1, CYP11A1, PROM1, PPL, FADD, NRIP1, NREP, RAD51AP1, GADD45G, IGFBP5, LOX, GRB10, ELF3, ABCG5, SLC11A2,
G6PC1, COX6A2, FBN1, THRSP, FBLN1, SRM, SELE, NOS1, CCL20, SDF2L1, SMAD1, SULT1C2, MYH10, CEBPD, TUBB3, EFNA1, CYP27B1, LIF, NCOA1, ADRB2, TCF7L2, BNIP3, RELB, DES, XBP1,
EPHX1, PLTP, ELN, SMOX, EFNB2, ASS1, PRKCE, ATF2, CDC6, SERPINB9, SDS, RHOU, TMT1A, BAZ1A, STMN1, EMP1, FADS1, SYNPO, CHEK1, UGT1A8, TNNC1, SPHK1, SLC25A4, HSD11B2, EPO,
PRDX6, CAPN2, FAM110C, AQP2, ZFP36L1, NOL3, S100G, PPP2CA, ACADS, HPGD, FDPS, ID3, GSTT1, CD55, CBS, ACADM, DIO2, BCL3, NR2F2, SERPINE2, PMAIP1, SCARB1, DCT, EIF1, ANXA5,
ZFP36, HSPE1, AK4, DDIT4, NGF, BDNF, FABP1, AGR2, COL6A3, GATA3, RASD1, BCAT2, HMGB1, BGLAP, SLC2A3, TXN, ACSL1, H19, CSF1R, PHLDA2, GHRL, ALAS1, TK1, FLT1, IL6ST,
SLC30A1, NUSAP1, KLF10, HADH, PGD, GPAT3, SPON1, STAT2, SRXN1, ECH1, ECI1, IL18, PON1, SOD3, MYD88, ENTPD5, TRAF6, WSB1, PAK1, LYZ, FDFT1, WNT5A, LPIN1, SLC7A5, BRCA2,
DPP4, PRKACA, NOCT, RAMP1, GFRA1, PPP1R15A, FABP3, PRDX2, INSIG1, SLC27A1, PTX3, AKAP12, CKM, PRNP, PDGFA, MIF, KITLG, TAP1, CAPN1, MAOA, PPIF, DYNLL1, OLFML3, RPS6KA1, ASPH,
PRMT1, TYMS, SERPINB2, DDC, STAT5A, WT1, CYP26A1, CXCL5, MITF, TUBA4A, ITGA1, CPEB2, KCTD12, SLC51B, PIK3R1, KLF9, CDC25B, DHRS3, AOX1, LGALS3BP, PLK4, PLK2, GNMT, RETN, ADA,
SELL, TNFRSF11A, MRPL49, RDH10, CYP24A1, S100A6, CALR, ORM2, PRSS8, COQ8A, SLC12A2, ENO1, CD80, GLB1, CA2, NEDD9, TCF4, IFIT1, RGS2, LDHA, PROCR, LMCD1, SPAG5, GSN, SLC1A2,
ELOVL6, WAS, FABP6, CDC25C, HSPB8, IL2RA, PTPRO, PGF, ADORA2B, PKM, PRKCB, LEPR, HSPA4, RPS6KA3, APCS, ACTB, OPLAH, CFB, PFKFB3, NME1, MRPS6, ATM, EPHX2, PTCH1, OSMR,
C3, FGA, MCM2, EMP2, TRAF4, FBLN2, DLC1, S100A16, IFNB1, HK2, STC2, BDKRB2, GEM, OGDH, TMSB10, ACADL, SFTPB, ADD3, CYP2C9, AKT2, AURKA, GSDME, SERPINA6, GLI1, DUSP10,
LHB, CDKN2A, ACAA2, PEMT, PGR, MFGE8, NHERF1, SLC25A20, UCP3, PTMA, FMO3, PRDX1, ST3GAL1, CADM1, EP300, JUNB, CFTR, ID1, IDI1, TNFRSF12A, RHOB, CYB5A, TFPI, CXCL14, EZR,
NMI, MRAP, MMP16, HSD3B1, SLC15A1, ANGPTL4, ACO1, SOCS2, NR5A2, COL6A1, MYBL2, GSTK1, MYH1, CALM1, SESN2, GNAS, PDIA3, NFIL3, SLC22A8, NAB2, ANXA1, MYBBP1A, EEF1A1, NCOA2, GRN,
PER2, FGFR3, GJB1, UGT1A9, GPC1, IKBKG, PIK3R3, MAP3K8, KLHL24, COX4I1, IL13, MARCKS, ERN1, CSF1, CYP19A1, LTBP4, FAM162A, DAD1, DGAT1, BIK, MT-CO1, CHEK2, NT5DC2, KCNJ8, DHFR,
HSD17B4, MAP3K5, FHL2, PPP1R3C, ECT2, IFIT3, TTK, IRF1, REN, RHOBTB3, GIPC2, CHORDC1, PLD1, CCL7, VNN1, OLR1, ALDH1A2, VCAN, BEX4, TICAM1, FABP5, PIM1, PYGM, CEP55, TES,
PTPRD, BGN, WNT4, NEK2, MAFB, DNAJC3, EDNRA, COLEC12, AREG, RORA, EPOR, DST, AXIN2, ENPP1, HSPD1, VLDLR, KIF20A, CDK6, PRMT7, HLA-DRA, TNNI2, PLK1, RACGAP1, ACTA1, CASP2,
COMT, CES1, USP18, CDCA5, PTPN6, TDO2, SAA3P, MX2, PNRC1, FOXA1, EIF2AK2, LAMA3, UGT1A3, TFF1, ALOX5AP, CYP4A11, NRF1, RBL2, PLAUR, HMGN3, KRT23, CLTB, ENC1, ESR2, AR,
ITGA6, AGER, KLF2, MAF, EHHADH, PTGIS, PLSCR1, CCN5, PA2G4, MDK, ATG5, MAD2L1, ACP5, MYL1, IRF3, ACP3, RGS4, CREM, SESN1, BHLHE40, TNFRSF21, ABHD11, ORM1, ERCC1, APOA4,
PSEN2, ATXN3, ESM1, ARHGAP18, VWF, CHAC1, SOX4, NKAIN1, TNS1, BBC3, MGP, IL4R, RIGI, SQOR, CKAP2, PDZK1, IRAK1, IER2, TFF3, SLC66A3, SLC30A10, B4GALT6, ST3GAL2, FBXO32, KIF2C,
IFRD1, LSS, BCL6, SFRP2, NUF2, KYNU, ACTG2, APOM, LIMA1, PKP2, FGL1, SACS, ELOVL3, RRS1, PACC1, SLC5A9, UGT2B17, CD83, MAP3K1, HERPUD1, GDPD5, TAF9, GCA, KRT5, PSRC1,
NUCB2, EIF2AK3, SLC22A1, SNX10, SLC22A9, ATP2A1, BCR, BLNK, KLF5, ADAMTS1, SOX9, TOP1, SLC7A11, LPAR1, CDT1, RSAD2, NCAPG, PPARGC1B, GPX4, HPRT1, EIF4E, CBR1, BMP2K, SLC51A, UBA7,
ADCY7, LTBP1, IDO1, IL17RB, IER3, CKS1B, GPER1, BACE1, TALDO1, GSTM5, ADH6, PTTG1, GCH1, TXNIP, ABCG1, GPNMB, NRG1, HSPA2, ADH1A, SLC6A6, RARRES1, COTL1, CHSY1, PLSCR4, AGTPBP1,
CASP4, HAVCR1, ITGA2, TRIP13, RIPK2, SLC10A2, NR1D1, CKS2, GSTT2, CTH, OAT, DLGAP5, RELN, ACTC1, MXD1, GMNN, TOB2, SMOC1, E2F3, CLDN7, DUSP8, LTB, HP, PKLR, FOXO3,
BRCA1, AVP, MMP12, MCM4, CDCA8, S100A11, GPD2, CENPE, RBL1, PCSK6, MKNK2, ADAMTS4, RBBP6, ABHD1, AP1S2, WNT5B, SAP18, FAIM, VDR, MRPS2, PDCD4, CDKN2C, LTF, ENO3, MMP10,
ATF5, PTGER3, RCAN1, QSOX1, TIMELESS, IRAK2, APLP2, BNIP2, ASRGL1, DBP, TRIB1, CYB5R3, SPC25, VASP, CEACAM1, ITGB3, CXCL9, RET, CAV2, DMBT1, FGF10, KAT2B, DBN1, KIF22, CCNL1,
CDCA3, FHL1, REL, FGF21, DECR1, BUB1B, MPHOSPH9, PTPN21, CHCHD10, REV3L, SLC3A1, AKR1B10, ITGAX, SRD5A1, LAMB1, AZIN1, GLDC, FZD2, FSTL1, MRE11, RBPMS, CISH, EGR3, ALCAM, HADHA,
LAMC2, AKR1B1, CYP7B1, PHB1, FEN1, DUSP4, TP53I3, SLC23A2, NBN, WFDC2, LXN, RAMP2, BSG, NME2, PDLIM1, RETSAT, PALLD, FILIP1L, COX7A1, MC1R, LY6D, ELOVL1, CDKN3, TPST2, SYP,
ZEB1, POU5F1, SLC2A5, MAFF, ISYNA1, CNN1, SLCO1B3, PPP3CA, APOC3, MGST3, CLDN4, IRF7, ACSL3, RPA3, PLPP2, DCBLD2, FAM13A, PCSK5, ANG, FADS2, SLC29A1, PER1, DENND2D, POLI, MFAP5,
NARF, PNLIPRP1, MAOB, TSHB, UGT1A10, PITPNC1, SLC25A33, OMD, ARL4C, PGM2L1, CENPN, H2BC5, CGB3, KIF23, ACOT1, SFPQ, TPD52L1, ROCK2, SLC4A4, ACOX2, OXTR, CSRP3, IVNS1ABP, LAMA5, RAB31,
BTG1, AKR7A3, BECN1, GAD1, SLC38A2, CTSK, ACAT2, EIF5, CD24, SELENOP, HBB, PLIN2, IFITM1, SORT1, ZBTB16, SMC2, MMP11, UCK2, SMPDL3A, HSP90AB1, CXCL16, BMI1, FAM107A, SRPK2, RICTOR,
PKN2, MIR146A, PBK, GLRX, FCGR2B, CTSH, MELK, TNFAIP2, SOX17, RRM1, CBR3, NCOR1, CFL1, HDC, MYB, SLC1A3, SLK, GALM, MYBL1, SMOC2, CRYM, AKAP1, RHOBTB1, S1PR3, B2M,
EPCAM, TUBB, ACKR3, DGAT2, PSEN1, TRAF2, SDC4, TERT, DUSP6, PTGFRN, BICD2, NAMPT, DHCR7, STIP1, FBP1, COX6A1, ANGPTL2, PFN1, RBMS1, MAP3K14, SFRP1, CAMK2D, GTSE1, FOXP1, PSMA1,
TBXAS1, RBBP4, ACSL5, LMNA, MCM6, TFAM, GGT1, PSMB3, ST6GAL1, EEF1G, DCLK1, DEPP1, LUM, PAICS, TMEM97, DENND2B, GNG4, ZKSCAN1, GRHL1, INHBC, ABTB3, CMTM7, MTF2, ABLIM1, N4BP2L1,
HOPX, SMAD6, WDHD1, RARRES2, UBE2H, OAS1, MBD1, PRKCI, SLC12A3, NOTCH1, CCL11, UHRF1, CDH2, CENPF, PCK2, IGF2R, ROCK1, COL5A2, POLB, SNAI2, SHH, FBXO5, POLA1, RXRG, UCP1,
AEN, RASL11B, PRKD1, CMPK2, SPTLC2, MID1IP1, DDX21, TYRP1, TAT, C1S, CD9, SULF2, NRAS, PTPRF, SERPING1, BEX1, GDE1, ADAMTS2, LYSMD2, CUL5, POLD2, FGFR1, HAMP, TMPO, TPM3,
ERBB3, HAL, CD52, DACT1, NOP56, CLCA1, LTBR, CDK5R1, RABGAP1L, RIDA, SYNJ2, ETFDH, PSMB9, CPE, ABCD3, PRSS23, MTTP, NDC80, SKP2, FOSL2, ACADVL, SLC39A8, OSBPL3, NUAK1, PHLDB2,
C1QA, CAPN6, RNF144B, NID2, CDH17, MAP4, DKK3, TSKU, GRINA, SULF1, APRT, KLKB1, RHOQ, NPR1, TYROBP, IL33R, PTK2B, ALAD, FGFR2, BMAL1, COL5A1, PAPSS2, SLC39A14, TFPI2, INHBB,
NFIX, PPAT, BBOX1, SLC6A13, ADAM9, FBXO30, RORC, SCPEP1, NNMT, ERCC6L, STX3, HPCAL1, KLF15, VAT1, HBS1L, WLS, SAT1, ST6GALNAC2, PAH, HIPK2, RND1, NFAT5, LIPE, ID4, GSTO1,
IDH1, PRIM2, CBX5, CAVIN3, PRF1, SKAP2, PLAAT3, CCPG1, ABCC9, RBBP8, PRKCH, HSDL2, H1-2, HBP1, RFC3, NEDD4L, HOMER1, CDC42, S100B, VDAC1, SGK1, ADAM12, PLLP, TCF21, BAG4,
TFB1M, TAOK3, PHB2, IL12RB2, DEPTOR, MYH14, CD2AP, ALDH3A2, F2RL1, HMOX2, PPP1R12A, THY1, ARRDC3, TPM4, PML, GLUD1, SCNN1A, ALDH18A1, IFIH1, BAG3, FUT8, ENG, FSCN1, SFXN1, FIGNL1,
NPM1, MTHFD1, FCGR2A, GDF10, MSH2, HNRNPDL, NAPSA, ALDH3A1, CEBPG, DNAJB4, DDAH1, FGF9, BCAT1, EIF5A, ARHGDIA, CALCA, H6PD, LRAT, FADS3, GPRC5A, NET1, ZEB2, DDIT4L, KDELR3, ABCC8,
PTPRK, HSPB6, ST3GAL5, STAT4, IPO4, DOCK4, PLEKHO1, PTPRS, MLPH, PLEKHA5, PTGES, ABAT, PF4, PHLDA3, ABCG8, POLE2, TUBB6, RRAD, SPTAN1, ACO2, PIK3CA, RIPK1, KRAS, KRT14, FZD7,
CRIP1, PER3, GZMB, MASP1, YWHAE, MAT1A, SLCO2B1, IFT81, LOXL4, ETNK2, CDKN2B, ABHD15, MGLL, DOCK9, RNASET2, AQP5, NFE2, NPR2, SGK3, ICA1, FGG, PDX1, CDCA7, CRISPLD2, NPY1R,
PLA1A, OTC, H2BC21, ETFB, ELAVL1, TNFRSF10A, PDE5A, CIRBP, ACAT1, UNG, TNFAIP3, OGG1, IFI35, HLTF, CNN2, RNF43, EHD3, MN1, COX7A2, SASH1, USP3, HNMT, NRP2, FBN2, BCAR3,
MBL2, LIPA, MYH9, SUCLG1, ATP1A1, AQP4, MUC5AC, GSTM4, ONECUT2, ZC2HC1A, SENP7, DCK, SLC13A3, MAP3K6, CS, BMPR2, RPS27L, SDC1, PLCD1, MAPK4, KRT4, MFN2, RCN2, RETREG1, EHBP1,
SLC26A1, FRMD6, MBD2, SEMA3B, RLIM, SEC63, S100A4, ITGA5, PLA2G7, SLC31A1, MTHFD2, NES, RPSA, NEFH, HSD3B2, NTRK2, PDE4B, RAD51C, SHMT1, COL12A1, MSN, PRL, RAD23B, GDA, PDPK1,
AKR1C3, RREB1, NLRP12, FMNL2, DOK1, NOC3L, MACROD1, MEIS2, QPCT, NFKBIZ, PROS1, PKIA, CALML4, CYP2C19, GALNT10, SMTN, CLCF1, BMP5, COL15A1, SMURF2, DRAM1, ASPM, DMGDH, FOLR1, CCNT1,
NOB1, GATA6, CLOCK, PIM3, DCXR, SIRPA, PFKL, PRKACB, DIO3, PPP1R10, LAMC1, SORL1, ISG15, NCAPG2, BAMBI, SPON2, IVL, HMGN1, COX8BP, PDLIM7, PTER, LACTB2, KL, SNAI1, HEXB,
RASA2, ISLR, MANSC1, STRN, PNPT1, IL15RA, PTPRH, USP20, SST, PTPN1, CCNF, ERRFI1, PSMB2, MB, IHH, SLC34A2, SMC4, TUBB2B, BEX3, NFATC4, JAK3, CHN2, IER5L, BAG2, CDC27,
G2E3, FGD4, CARD10, ELF1, TIMM17A, IFRD2, SLC9A3, TKT, HMMR, ACTG1, AIF1, CDH11, CIDEC, PAFAH1B1, TNFAIP8, KIF20B, CSRP2, ESPL1, GREB1, CPT2, ELK1, GAST, CCN1, CHST11, MIR155,
BCOR, PLSCR2, BRAP, MIR20B, PRELP, CLMN, IP6K2, LLGL2, HACD4, MRPL20, PRSS35, NDUFA3, PRKAB2, CXXC5, SYBU, CCN4, OSBPL1A, TUFM, SRPX2, KLF13, E2F6, GAS2, THRA, EIF2S1, RGS5,
IGFALS, EFEMP1, P2RY2, GAL, WEE1, A2M, MAP1B, MAP2, MTUS1, NFATC1, NCAPH, SLC19A1, TCF19, NQO2, GRIA1, P4HA1, PRKCZ, TYR, LAMB2, SLC25A30, NMT2, DNAJC12, PDE2A, BDH2, DEK,
ENDOD1, ASGR1, LGR4, KLF12, CCL21, CSHL1, RAN, PLCB1, ARC, ADAM15, PGPEP1, MOK, COL27A1, COX7A2L, USP10, UBL3, PRUNE1, TRAM2, LILRB3, KCNN4, MT1G, NPR3, SHCBP1, TOB1, SLC16A6,
ASF1B, AKR1D1, GRB2, TMPRSS2, EAF2, SLC4A7, POLD4, RUNX1T1, CPD, ACAN, CSNK2B, ZWILCH, GNAO1, MACF1, PAX8, NEXN, FYN, HEBP2, MYOF, ATG7, NPY, CCNE2, PCSK9, FAT1, TRADD,
NOLC1, PRKAA2, TUBA1A, MT1X, KLK3, FOSB, NR4A2, ERO1B, EDN2, SMYD2, CHDH, TIMM8A, S100A1, LYST, TLE2, SAT2, SLC12A1, PPM1K, CADPS2, CUX1, HHIP, TMEM158, PGM3, CENPU, FNDC3B,
PDLIM2, ARHGEF3, CYP39A1, PSMB8, PRIM1, CLK1, CD63, SRSF1, TNFRSF19, ANLN, PTHLH, SLC22A7, GJB2, DNMT3B, ALDOC, MIR25, LRCH1, ZNF608, IL11, ABL1, MX1, HNF1A, AADAT, TYRO3, RHBG,
PPP1R3B, SARDH, LBH, HMGCL, TLR1, RRBP1, SLC41A2, BST2, BCL2A1, DKK1, TAC1, GLT8D1, CBX6, CHAC2, DDX10, KDM5A, PBX3, SLCO4C1, SPSB4, LRRC8D, RBM15, TMEM47, LEAP2, BCAM, CIDEA,
HMGA2, TSC2, PTGER2, GNAI2, SNCA, EGR2, FUBP1, PLA2G12A, TIMM10B, TFDP2, PYGB, SLC38A4, ARRDC2, P4HA2, PZP, ACOT7, FAM107B, SPC24, EBP, ASAH1, TGM1, LCK, SERPINF1, PSMC5, ALOX15,
ATR, GNAI1, TUBB2A, TTR, TEAD4, BAG5, CELSR3, PARM1, PAFAH2, LYPD1, OLFML1, RORB, FEM1C, RRP1B, SHB, ZNF354A, SAXO6, MUC2, ATE1, JAG1, CDK5RAP2, DMPK, TMEM139, PDGFC, HSD17B7,
PSMD4, CAVIN2, ECM1, MAP2K4, CSE1L, RRAS, ZMAT3, IL3, L1CAM, SAA2, PPM1A, TSPAN8, ERBB2, NAP1L1, CGA, SLC22A4, TPX2, CYFIP2, PDP1, SIAH2, ADARB1, EFHD1, PRKD3, CST6, GULP1,
DMAC2L, PDCD5, ARRB1, SLC19A2, EI24, PLCE1, EIF2S2, UBE2B, HEPH, TJP2, LMO7, UGP2, SLCO3A1, PCOLCE, PNPLA3, CYC1, PELI1, RCAN2, NACC2, TSPAN13, PLCD4, NTN4, P2RY14, ITM2C, SLC25A22,
STEAP3, FAM110B, SPHK2, ECHDC3, ASB13, NOD1, TMTC1, MEOX1, GYG1, ALAS2, NCAM1, TNNI3, NUCLEOLIN, SERPINA7, IFNGR1, SLC1A4, NR3C2, XRCC6, INMT, RGCC, SLC13A2, RECK, MMD, LRRFIP1, OLFM1,
SEMA3C, GBP1, HSPA9, ATP5F1B, MAPK10, ERP29, AMPD3, FST, MCM5, OSGIN1, SLPI, TIGD2, TBC1D19, UBQLN4, ARHGAP24, CUX2, ME2, PADI2, SPINT1, DNAJA1, RASSF5, WWC1, MTA1, GYPC, ADH1B,
EFNA5, TMEM14A, AP2M1, UGT2A3, PLEK2, UGT2B4, PSMB5, HFE, LRP1, ECHS1, ACOT2, SCP2, CDC34, LIN7A, ATAD2, ATP5PO, RIOK3, PNOC, PERP, SLC16A10, BMF, STK17B, RPS7, MYO5A, PFKP,
MCM10, NFIB, DHCR24, RASA1, RASGRP1, HDAC5, PCTP, BIN1, PMEPA1, MAP2K5, SP3, LGALS8, CA12, COL8A1, PON3, POLA2, RPL10, GZMA, DDX17, BCO1, AMOTL2, EIF1AX, GCNT1, ABLIM3, WDR12,
TMCC1, APLP1, STRBP, EZH1, SP4, COL4A5, PPP1R15B, CRLF1, CYB561, BAZ2B, GPHN, JADE1, PLEKHA2, NR1D2, DAB2, GPD1, SHC1, CCNG2, SERPINA1, HAS1, SLC4A8, NSUN6, TMEM132A, ENPP4, TCP11L1,
FANCI, COL6A2, RPA2, CAMK2N1, STEAP4, EPS8, LRG1, MEF2A, ITPR3, ITGB4, UPP1, ATP2B1, ALG2, TLE5, ARL3, ADSS1, TMBIM1, CLIC5, RPRM, KANK1, REEP3, TMEM45A, ATP6V1C1, SBK1, USPL1,
PFKFB2, NR2C1, MFAP2, EHD2, RERG, DVL1, RAD17, BLVRB, EZH2, ACSL4, GLIPR1, NOTCH2, CACNA2D1, OGA, MAP4K4, GK, TSHR, CMBL, ERBB4, VEGFD, THBS2, STK39, F7, FGB, IFI30,
BASP1, PFKM, ARHGAP28, MRPL40, SCGB2A2, SLC5A3, CORIN, ELL2, ANK3, IL6R, PSMC3, IFITM3, CDA, TMEM144, TMEM237, DENND3, MTFP1, DUSP2, CAPN9, GM2A, SAMD4A, ADIPOR1, AGPS, NIT1, PRMT2,
PTGES2, KIF4A, EPSTI1, ATOX1, SDC3, PEG3, SP5, CHTF18, IRAK3, HOMER2, COBL, TIFA, HR, MEF2C, HELLS, GCG, SORBS1, AGXT, ALDH5A1, SERINC3, DKC1, UBB, FLNB, TOP2B, ETV5,
DNAJA2, SLC39A10, CCT3, DLAT, NR1H2, COL4A2, LIPG, BCL10, ZWINT, CD40LG, FTH1, SCHIP1, GRIA4, SALL1, SLC14A2, TCEA3, ARMCX3, RHBDF2, GPRC5C, KIF14, GPRC5B, JCHAIN, SLC44A4, SGO2, TSC22D2,
DSG2, IFNAR2, GPR155, CDS1, GIPC1, ATP5F1A, E2F8, LCAT, C4B, TRIM2, IL1RAP, INCENP, CHAF1B, PCDH7, ANKRD12, NIBAN1, TAGLN2, SRGN, FUT2, RNF170, PCDH10, THNSL1, LMOD1, TMEM64, MORC4,
SYTL4, PSTPIP1, PRELID2, SLC44A3, NUDT18, FGD6, MMD2, KPNA2, PRC1, ARG2, HNRNPH1, MRC1, EIF4G1, ATP1B3, KPNB1, H2AC6, PPM1D, NPHS2, HSPB7, CSPG4, EPS15, SESN3, RBM5, LZTFL1, DPEP1,
NEAT1, CD200, STAU2, DNAJC9, DNAJC2, FOXD1, MLLT3, TLE1, MPDZ, AP1G1, CFD, SFN, PON2, MVD, F5, CDH13, H2AZ1, H3-4, CD8A, LOXL1, RHOC, ADH7, CNN3, VTN, GBE1,
ZBTB20, F10, KIF11, CD74, DRG2, PDK3, RASA3, DAB1, AGPAT2, AHSA1, TCF7, TRA2B, CHST15, RBM24, UBTF, MIR29C, ZFPM1, DPT, DLG4, KLHL25, CORO2A, TACC2, KATNAL1, MIR26B, GOLGA8A,
ELAC2, DYNLT1, FBH1, PGS1, CYP4A22, ABI3BP, FAM89A, SENP5, ADAMTSL4, OSBPL5, RAB1B, FBXL7, MRPL3, NEFM, LITAF, PROC, PHYH, HOXA1, ADORA3, HDAC2, LOXL2, MED1, PTGER1, SLC39A4, ATP6V1A,
IRF9, GAS1, C9, EEF2, MYL9, FXR1, MSRA, UBE3A, TBK1, KPNA3, REEP5, JAM2, EIF4EBP2, IRX3, MAP3K4, PALS2, FOXJ1, MAGED2, FCGRT, ESPN, NDST1, CD163, PGAM2, UQCRFS1, HAO1,
TMSB4X, BCL2L2, AS3MT, MYLIP, PEX11A, AHSG, SLC25A25, ZFP36L2, CROT, SELENOW, SIK1, AMBP, CTSC, CHST8, MIR150, PPDPF, GPR176, A1BG, HAND2, CHST14, C8G, TMEM204, PTTG1IP, TULP4, MAN2B2,
OGFOD1, CDK8, SMC5, CARM1, CFI, ALPI, CHKA, H3-3B, FUS, JUP, HSD17B10, KIF15, IER5, IFIT2, GINS2, FMO2, TIA1, S100A10, LMNB1, SLC28A2, TBX21, PTPN13, COL14A1, LRP4, RAP1GAP,
KCNK5, BAIAP2, CPM, ATP5MF, NPAS2, COL5A3, LRIG1, CLEC2D, POLR1B, LGR5, SLC23A1, PDLIM3, EHD1, ENAH, NDUFS3, ARHGAP5, FRMD4B, SH3BP5, ABHD14B, FKBP11, IGFBP7, CCL22, AK2, ANKRD1, ATP1A2,
SLC5A1, FOXL1, FAM3D, XRCC1, PTGER4, CDC42EP3, XRCC4, PKIB, ARL4A, MIR34A, SULT2B1, DDX6, PITX2, TFR2, SFTPD, CDC45, MPST, MAL2, DEFB1, NNAT, LAMB3, NADK2, BTG3, HOXA4, CTSF,
YWHAG, RRP9, RFLNB, ERCC8, APOC1, CERS6, NIFK, CBFA2T3, CAPG, PARP12, RSPO3, NRBF2, ANKHD1, CXCL11, GSE1, PPM1M, USP2, UGDH, VEGFC, PDIA6, CCK, ADRB3, IL13RA1, ARRB2, DLD,
EEF2K, C5, NR2F1, ADAM10, ADAM19, DLX5, ENTPD1, PRRX1, CDC14B, TUFT1, ATF6, FBXO9, TOR3A, TAP2, ADRA2A, CPN1, CTSE, PPIC, CKAP4, DACT2, ARHGEF2, TENT5A, ADAMTS9, RAI14, PCCA,
TFF2, ATP7B, CDC25A, NR4A3, FKBP1A, HSD17B3, GUCY1B1, P2RX7, AHCY, ISG20, IL7, CCR7, ADORA1, KYAT3, B4GALNT1, SUCNR1, DNAJC19, PRRX2, RDH16, PRPF18, RASSF7, FUCA2, SOX3, RAB43, SIN3A,
CAPRIN2, PAK1IP1, CRYBG1, HSPA12A, PI4KB, ADCY6, SERPINB1, CRABP1, FANCC, KISS1, CRHR2, CALCRL, KRT13, NOP58, CYP2J2, BTF3, PIAS1, XPO1, DHRS9, TSHZ1, IFI6, RPL32, VAMP2, PSD3, NAB1,
ST14, RALGDS, TINF2, BHMT, GDNF, PPP1R1B, MSR1, TBXA2R, CLIC4, WARS1, TFDP1, AKAP9, MIR324, MIR503, C5AR2, NFXL1, TUBGCP2, IL17A, KIT, FTL, PLAC8, S100A13, CSTA, PNN, ARHGAP29,
TRAF5, PLP1, GPLD1, OGN, SPINK1, GNL3, SERP1, MAPRE1, GJA4, MBNL1, PTPRE, C6, PNPLA8, SMPD3, PAM, NCOA3, PEBP1, MCAM, CRABP2, DFFA, FABP2, PLAGL1, MAL, CSK, MTR,
HOXA11, CITED1, ADAP2, GTF2H2, VAV1, FAHD1, RNF125, ACVR2A, IFI16, LDLRAD4, DCAKD, FMN2, CLSTN2, GLYAT, MTMR6, MRPL33, CDK20, WDR5, DDX60, KLHL23, DBNDD2, THRAP3, FASTKD2, TMEM106C, RCAN3,
P4HB, MCM3, UBE2T, SAA1, TDG, PDPN, MLXIPL, NECTIN3, RANGAP1, COX6C, SLC47A1, PSMA7, CENPK, TIPIN, LATS2, TAF1D, MOGAT1, NUDT4, TEF, XAF1, PIGR, COX6B1, MAG, SRPX, RAB30,
RAB3D, GNRH1, TNFSF9, HSPB2, UCHL1, SLC33A1, CLDN6, PTP4A1, MT3, DYNLT3, MRPS18A, NRARP, CLIC6, APBA3, MRPS28, ERP27, RBKS, DKK2, EXOC4, BET1, VRK2, RUNDC3B, LRP11, ECI2, MIA,
PPM1H, RBMS3, GPSM1, HPGDS, SOS1, SLC12A4, ITSN1, TMED2, CPQ, B4GALT1, TANK, ARID5B, MYL2, PPRC1, COX17, GMFB, TRPV2, NUDT1, CABLES1, ADAMTS5, MAP1LC3A, ZYX, DLK1, HJURP, MRPL47,
IL33, PLK3, FGFR4, SLC6A8, MVP, MECP2, PYGO1, TMEM138, DENND2A, PRAP1, MPP4, AMY2B, TRMT11, SLC5A5, GAP43, CYP51A1, ENO2, HSD17B1, PNP, KRT17, TACC3, KCNA5, SLC4A2, IL2RG, SLC15A2,
GAA, LMAN1, SLC26A2, AJUBA, CRY1, OAF, VPS13D, PPP3CC, MRPL16, OTUB2, SLC6A11, KLF1, NRM, ZC3H13, MBOAT1, IMPDH1, PNMT, PLEKHH1, ANGPTL6, GTF2A1, CCDC90B, SMURF1, PID1, PRMT3, BYSL,
SERTAD4, MRPL9, CHRNA4, CYP2A6, COL11A1, BMP6, AHNAK, S1PR1, MIR21, GRIA3, JPT1, SLC25A37, NCOA4, LSR, ADRA1B, GGH, ETV4, TNFAIP6, MTHFD1L, NUDT7, TRIM16, DTYMK, PPM1B, ALDH1A3, MAFG,
GUCA2B, SIPA1L1, EDC3, HIGD2A, KRIT1, DDX24, RASGRP2, WDR3, CYS1, DXO, NANS, FBXO31, LAD1, UGT3A1, KAZN, LACTB, PTBP2, C4BPB, MAP4K1, FEM1B, LHX6, KRT79, PRPF40A, EBNA1BP2, NR2C2,
RO60, RIPOR2, BCS1L, SART1, NANOS1, SLC46A3, SPOCK1, FAM43A, BBS2, VBP1, CLDN23, C2CD2, CABYR, ABHD12, ARHGAP10, FASTKD1, COMMD3, YPEL3, SPIRE2, FBXO34, CPO, SDK1, DPY19L3, RNASEH2A, P2RX4,
NOG, CSF2RB, LAMP1, CRELD2, TOMM20, TRIB2, RPS6KA2, H4C16, BAAT, SDCBP, GFRA2, GLS2, ARHGEF7, NKX3-1, IRF6, CGREF1, IQGAP1, ATP7A, XRCC5, RPL6, XPA, RTN4, GUCY1A1, UGT2B7, LIG1,
PGAM1, HMGA1, EVI2A, PLOD3, PFN2, CREG1, ADAM8, UBE2L6, GAB1, FRZB, DFFB, ABHD2, KNSTRN, SCNN1G, NME4, SLC5A6, MEOX2, TACSTD2, SPARCL1, CDX2, MCCC1, MXRA7, ATRNL1, CSRNP2, CNKSR3,
GLRX2, IRAG2, NUP98, PEG10, HSF2, GDPD1, PIK3C2G, FXYD6, CENPW, HSPBAP1, CHD1L, RNF138, GRPEL2, NEB, ORAI1, PDZD2, SNX9, TRIM14, TUBE1, FEZ2, RANBP2, FMO4, NADK, TGIF2, UGT2B15,
LRP8, FBP2, HSD17B11, FZD1, RAPGEF4, RPL31, RHEB, CACYBP, SGO1, RPL27A, CBLB, CDKN2D, PPBP, RANBP1, CCS, IL15, ANPEP, IDH2, LEF1, HOXA3, LZTR1, EIF3K, COL26A1, SPAG16, CAPN15,
MYO18A, DDX51, NXPH1, CPED1, AXIN1, CCR2, MPC2, MRPL13, APBB1, OAZ2, OTUD7B, ASAH2, C4BPA, JMY, AMPD2, PRKX, CCDC86, TCEAL8, COL16A1, TMEM171, SOX13, RAB15, MIR200B, S100A14, SH3YL1,
B3GNT5, MAD1L1, UNC13B, TTC39C, RCBTB2, RCL1, TRMT1, TOX, SEC61A1, GNE, ALDH3B1, GARS1, CXCR1, IFI44, TFAP2A, MAPK13, AK3, FDX1, DTL, UQCRC2, SYK, CAPRIN1, SOAT1, GPSM2, VCL,
RASSF1, C1QB, DSP, AGRN, ADH5, RPS3A, HBA1, SOX11, ARPC1B, CYP2F1, PSMC3IP, BHLHE41, PTH1R
